GO term: deoxyribonucleoside monophosphate catabolic process
Species: Saccharomyces cerevisiae S288C
Database: Gene Ontology annotations
Description: The chemical reactions and pathways resulting in the breakdown of a deoxyribonucleoside monophosphate, a compound consisting of a nucleobase linked to a deoxyribose sugar esterified with phosphate on the sugar.
Identifier: GO:0009159
Synonyms: deoxyribonucleoside monophosphate breakdown; deoxyribonucleoside monophosphate catabolism; deoxyribonucleoside monophosphate degradation
Parent terms: is a nucleoside monophosphate catabolic process
Aspect: biological process
Evidence codes: IDA direct assay; IEA electronic annotation

Genes annotated directly (2):
- YBR242W (5'-deoxynucleotidase): involved in, IDA PMID:29752939; IEA
- YGK1 (5'-deoxynucleotidase): involved in, IDA PMID:29752939; IEA
